# negative regulation of stem cell proliferation

Organism: Drosophila melanogaster
Source: Gene Ontology annotations
Aspect: biological process
Evidence codes: IMP mutant phenotype

Any process that stops, prevents or reduces the frequency, rate or extent of stem cell proliferation.

Genes annotated directly (6):
- Fmr1 (Fragile X messenger ribonucleoprotein 1): involved in, IMP PMID:29212015
- key (kenny): involved in, IMP PMID:23781070
- Mmp2 (Matrix metalloproteinase 2): involved in, IMP PMID:25267296
- Pez (Pez): involved in, IMP PMID:22305752
- Rel (Relish): involved in, IMP PMID:23781070
- wdp (windpipe): involved in, IMP PMID:25923769

Identifier: GO:2000647
Parent terms: is a negative regulation of cell population proliferation; is a regulation of stem cell proliferation
Regulates: negatively regulates stem cell proliferation
